# CAGUGGG

Organism: Mus musculus
Source: miEAA, miRBase Seed family mature

microRNAs (3):
- mmu-miR-6926-5p
- mmu-miR-194-2-3p
- mmu-miR-7055-5p
